Organism: Homo sapiens
Source: Harmonizome dataset DGIdb Drug Targets 2026
Set type: drug
Association: protein-drug associations by data aggregation and curation
Measurement: association by data aggregation

Genes (5):
- CXCR3 (C-X-C motif chemokine receptor 3)
- CCR1 (C-C motif chemokine receptor 1)
- CCR3 (C-C motif chemokine receptor 3)
- CCR2 (C-C motif chemokine receptor 2)
- CCR5 (C-C motif chemokine receptor 5)

Gene list: CCL13
chemokine (C-C motif) ligand 13. This antimicrobial gene is one of several Cys-Cys (CC) cytokine genes clustered on the q-arm of chromosome 17. Cytokines are a family of secreted proteins involved in immunoregulatory and inflammatory processes. The CC cytokines are proteins characterized by two adjacent cysteines. The cytokine encoded by this gene displays chemotactic activity for monocytes, lymphocytes, basophils and eosinophils, but not neutrophils. This chemokine plays a role in accumulation of leukocytes during inflammation. It may also be involved in the recruitment of monocytes into the arterial wall during artherosclerosis. [provided by RefSeq, Sep 2014] (NCBI Entrez Gene Database, 6357)
Link: https://dgidb.org/results?searchType=drug&searchTerms=CCL13
